Organism: Homo sapiens
Source: Enrichr library PFOCR Pathways 2023
Set type: genes read from a pathway figure of a published paper
Resource: https://pfocr.wikipathways.org/

Genes (9):
- EPHX2 (epoxide hydrolase 2)
- FOXA1 (forkhead box A1)
- RAD51 (RAD51 recombinase)
- CYP2C55
- BRCA1 (BRCA1 DNA repair associated)
- ATM (ATM serine/threonine kinase)
- CYP2C18 (cytochrome P450 family 2 subfamily C member 18)
- NSDHL (NAD(P) dependent 3-beta-hydroxysteroid dehydrogenase NSDHL)
- BRCA2 (BRCA2 DNA repair associated)

Gene list: PMC3226194 F7
Study: PMC3226194
